# Multilymphoid Progenitor Cell Umbilical Cord Blood Human

Organism: Homo sapiens
Source: Enrichr library CellMarker 2024
Set type: marker genes of a cell type
Resource: http://bio-bigdata.hrbmu.edu.cn/CellMarker/

Genes (537):
AARSD1, ABCA7, ABCA9, ABCG2, ACAP1, ACIN1, ADAMTS6, ADAP1, ADGRE1, ADGRL1, AFF1, AFF3, AGAP6, AGER, AIF1, AKAP17A, AKAP7, AKAP8, AMHR2, AMN1, AMPD2, AMPH, ANKHD1-EIF4EBP3, ANKRD11, ANKRD13D,
ANKS3, AP2A2, ARHGAP24, ARHGAP4, ARHGAP45, ARHGAP9, ARHGEF1, ARHGEF2, ARHGEF7, ARID5B, ARMH3, ARNT2, ARPP21, ARRB2, ATAD3B, ATF7IP2, ATM, ATN1, ATP10A, ATP13A4, ATP9A, AUTS2, AVIL, BASP1, BCAS4,
BCL2A1, BCL6, BMF, BTG1, BTN2A1, BTN3A1, C2CD2L, C5AR1, CABLES2, CABP4, CACNA1C, CADM2, CAMK2G, CAMK4, CASZ1, CAV1, CBX4, CBX7, CCDC6, CCDC85C, CCDC88B, CCDC92, CCDC9B, CCHCR1, CCZ1,
CD37, CD6, CD79A, CDH9, CDKN2D, CDYL, CELF1, CFAP251, CHD3, CHRM3, CHRNA3, CIRBP, CLEC4A, CLN3, CMC2, CMIP, CMPK2, CMYA5, CNOT1, CNTNAP1, COL24A1, COTL1, CREG2, CRELD2, CROCC,
CRTC1, CRY2, CSF2RA, CSMD1, CSN1S1, CSNK1E, CSNK1G2, CSRNP1, CTSD, CUBN, CUTA, CXCL10, CXCL16, CXXC5, CYFIP2, DDAH2, DDX23, DGKA, DGKD, DGKQ, DHFR2, DHX30, DHX8, DIP2B, DIPK1A,
DNAL1, DNASE1, DNASE2, DNHD1, DNM1, DOK2, DPF1, DPP9, DTX3, DUSP1, DUSP2, DUSP22, DUSP4, DVL1, DYNLL2, DYRK2, EFNB2, EFR3B, EGLN2, EIF4A1, ELK1, ELP5, EMC8, EPB42, EVL,
EXT1, EZH1, FAM219A, FAM222B, FBRS, FBRSL1, FBXO38, FCAR, FCGR3B, FCHSD2, FCRLA, FFAR1, FFAR2, FLYWCH1, FMN1, FMNL1, FMNL3, FOSB, FOXN3, FPGT-TNNI3K, FURIN, FZD8, GALNT2, GALNT6, GARRE1,
GCA, GCNA, GFOD1, GNA12, GNAI2, GNPTAB, GOLGA2, GON4L, GRIK1, GSDMB, GSTP1, GYPB, H2BC12, H4C9, HECW2, HERPUD1, HES1, HHLA1, HIC1, HIVEP1, HIVEP3, HLA-B, HMGCS1, HNRNPUL1, HOXA3,
HOXA5, HVCN1, ICAM1, ID2, IER2, IER5, IFFO2, IFI44L, IFNG, IFNGR2, IGF1, IGF1R, IGF2R, IGFBP6, IL10, IL17RA, IL18RAP, IL1R2, IL23A, IL24, IL7R, INO80, INPP5K, IQGAP2, ITGB2,
ITPKB, JARID2, JUNB, JUND, KATNIP, KCNMB1, KDM2A, KDM2B, KDM7A, KIAA2013, KLF7, KLRB1, KMT2B, LAIR1, LAIR2, LCK, LEF1, LGSN, LIMS2, LMBR1L, LMF2, LMLN, LRCH1, LRG1, LRRC43,
LRRC69, LRRK1, LRWD1, LSM14B, LSM7, LTB, LY86, MAF, MAFB, MAGEC2, MAN1A2, MAP1A, MAP3K11, MAP3K7CL, MAP4K4, MAPKBP1, MARF1, MB, MBD6, MDGA2, MED13L, MEF2C, MEX3C, MGAM, MGRN1,
MIDN, MINAR1, MKNK1, MLLT6, MLXIP, MMP9, MN1, MNT, MOB3A, MOK, MPHOSPH8, MPRIP, MREG, MRPL55, MRPS24, MSL1, MTURN, MVD, MVK, MYH2, MYO9B, NAA60, NATD1, NEDD9, NEGR1,
NEIL1, NFATC2, NFKBIA, NHLRC3, NIBAN3, NKIRAS1, NLRP1, NOP53, NOTCH1, NR3C1, NRCAM, NRDE2, NSUN2, NUAK2, NYNRIN, OCEL1, OCIAD2, OSTN, OVGP1, PAFAH2, PAG1, PAK1, PALB2, PALD1, PALLD,
PANX2, PAQR6, PATJ, PBXIP1, PCDH9, PCSK5, PDE7A, PDE9A, PER1, PET100, PFDN5, PGGHG, PHKA2, PI4KA, PIEZO1, PIK3C2B, PIK3R1, PILRB, PIM2, PIM3, PIP5KL1, PITHD1, PLA2G6, PLEKHA2, PLEKHO1,
PLLP, PLPP2, PLXND1, PMP22, POLR2J3, POMT1, POU2F2, PPBP, PPP1R10, PPP1R12C, PPP1R13L, PPP1R16B, PRKACA, PRKD2, PRKRIP1, PRMT6, PTGER4, PTPN18, RAB31, RAB33A, RAB4B, RAMAC, RANBP10, RAPGEF1, RASAL3,
RASSF5, RBM17, RBM38, RBPMS, RELB, RERE, RETREG1, RFC1, RGL4, RGS1, RHOH, RHOT2, RHPN1, RNASET2, RNF220, RPAIN, RPS27, RPS6KA2, RRAGC, RSPH4A, RSRC1, RUNX3, RWDD1, SACK1D, SACK1G,
SASH3, SCN11A, SCRG1, SEMA3C, SERPINF1, SETD1B, SGIP1, SHFL, SIN3B, SIPA1, SIVA1, SLC13A4, SLC15A4, SLC30A5, SLC35E3, SLC38A1, SLC38A2, SLC43A2, SLC4A4, SLC60A1, SLC7A6, SLC8B1, SLCO5A1, SLITRK5, SMARCA4,
SMIM3, SNRNP70, SNX33, SON, SOX11, SOX4, SPACA6, SPAG5, SPATA21, SPECC1, SPON1, SPRTN, SRSF4, SSBP3, SSH2, ST3GAL1, STAT6, STK10, STK4, STRBP, STRN4, STX3, STX6, SUSD1, SYN3,
SYT4, TAF5, TBC1D17, TBX10, TBX19, TCF3, TCF4, TCF7, TCF7L2, TECPR1, TENM1, TFE3, THBS3, TLCD5, TLE5, TMC8, TMEM106A, TMEM156, TMEM192, TMEM38A, TMSB10, TNFAIP3, TNFRSF1B, TNFSF11, TNS3,
TOP3A, TP53I11, TPM2, TRAF4, TRAPPC2B, TRAT1, TRIAP1, TRIB2, TRIM71, TRIR, TSC22D1, TSC22D3, TTBK2, TTC13, TTC21A, TTN, UBE2V1, UBE2Z, UGT3A2, ULBP1, ULK1, UPF2, USF2, USP36, UTP14C,
VAMP2, VHL, VPS13D, VPS37B, WDR20, WDR53, WFS1, WIPF2, WWOX, XIRP2, YPEL3, YTHDF1, ZBTB4, ZBTB7A, ZBTB8A, ZC3H13, ZFAND2A, ZFP36L1, ZMAT3, ZNF12, ZNF133, ZNF230, ZNF274, ZNF430, ZNF444,
ZNF446, ZNF526, ZNF532, ZNF606, ZNF608, ZNF626, ZNF740, ZNF843, ZNRD2, ZP1, ZSWIM8, ZYX
